# secretion of lysosomal enzymes (GO:0033299)

Organism: Mus musculus
Source: miEAA, GO Annotations indirect mature

microRNAs (35):
mmu-miR-10a-5p, mmu-miR-10b-5p, mmu-miR-1195, mmu-miR-1199-5p, mmu-miR-125a-3p, mmu-miR-15a-5p, mmu-miR-17-5p, mmu-miR-1946b, mmu-miR-290a-5p, mmu-miR-292a-5p, mmu-miR-3089-5p, mmu-miR-3097-3p, mmu-miR-3100-5p, mmu-miR-324-3p, mmu-miR-329-3p, mmu-miR-339-5p, mmu-miR-340-5p, mmu-miR-34a-5p, mmu-miR-34b-5p, mmu-miR-34c-5p, mmu-miR-362-3p, mmu-miR-362-5p, mmu-miR-449a-5p, mmu-miR-449b, mmu-miR-449c-5p,
mmu-miR-450b-3p, mmu-miR-466q, mmu-miR-546, mmu-miR-665-3p, mmu-miR-706, mmu-miR-709, mmu-miR-717, mmu-miR-741-3p, mmu-miR-804, mmu-miR-9-5p
